GO term: regulation of D-glucose transmembrane transport
Species: Homo sapiens
Database: Gene Ontology annotations
Description: Any process that modulates the frequency, rate or extent of glucose transport across a membrane. Glucose transport is the directed movement of the hexose monosaccharide glucose into, out of or within a cell, or between cells, by means of some agent such as a transporter or pore.
Identifier: GO:0010827
Synonyms: regulation of glucose transmembrane transport
Parent terms: is a regulation of transmembrane transport
Regulates: regulates D-glucose transmembrane transport
Child terms with annotated genes: positive regulation of D-glucose transmembrane transport (40); negative regulation of D-glucose transmembrane transport (20); regulation of D-glucose import across plasma membrane (50)
Aspect: biological process
Evidence codes: IDA direct assay; IEA electronic annotation; IMP mutant phenotype; ISS sequence or structural similarity

Genes annotated directly (4):
- PRKCB (protein kinase C beta): involved in, IDA PMID:25982116
- FFAR4 (free fatty acid receptor 4): involved in, ISS; IEA
- TRIB3 (tribbles pseudokinase 3): involved in, IEA; ISS PMID:12791994
- OCLN (occludin): involved in, IMP (occurs in brain pericyte) PMID:28718701

Further genes annotated to more specific terms (62):
ADIPOQ, AKT1, AKT2, APPL1, APPL2, ARPP19, BRAF, C1QTNF12, C2CD5, C3, CAPN10, CARTPT, CERS1, CLIP3, CLTCL1, CREBL2, CTNND1, DDI2, ENPP1, ERFE, FGF19, FGF21, GH1, GRB10, GSK3A,
IGF1, IL1B, INPP5K, INS, INSR, IRS1, IRS2, ITLN1, LEP, MIR103A1, MIR107, MIR143, MIR223, NFE2L2, NR4A3, OPN3, OSBPL8, PEA15, PID1, PIK3R1, PLA2G1B, POU4F2, PRKAG2, PRKCI, PTH,
PTPN11, PTPRM, RAP1A, RHOQ, RTN2, SELENOS, SIRT6, SLC25A27, SMIM43, SORBS1, TNF, ZDHHC7
